# prednisolone pharmacokinetics pathway

Organism: Rattus norvegicus
Source: Rat Genome Database Pathway Ontology annotations
Evidence codes: ISO sequence orthology

The pathway of processing - absorption, distribution, metabolism or elimination - of prednisolone, a synthetic glucocorticoid. Genetic variations can result in changes in the availability of the drug.

Genes annotated directly (2):
- Hsp90aa1 (heat shock protein 90 alpha family class A member 1): ISO from SMPDB
- Nr3c1 (nuclear receptor subfamily 3, group C, member 1): ISO from SMPDB

Identifier: PW:0002486
Parent terms: is a prednisolone drug pathway
